Organism: Homo sapiens
Source: Enrichr library Rummagene transcription factors
Set type: gene sets mined from supplementary tables of open-access papers
Resource: https://rummagene.com/

Genes (133):
- ADAMTS9 (ADAM metallopeptidase with thrombospondin type 1 motif 9)
- ADGRA2 (adhesion G protein-coupled receptor A2)
- AEBP1 (AE binding protein 1)
- AGPAT1 (1-acylglycerol-3-phosphate O-acyltransferase 1)
- AGPAT4 (1-acylglycerol-3-phosphate O-acyltransferase 4)
- APEH (acylaminoacyl-peptide hydrolase)
- APPBP2 (amyloid beta precursor protein binding protein 2)
- ARL13B (ARF like GTPase 13B)
- ASNS (asparagine synthetase (glutamine-hydrolyzing))
- ATP1B1 (ATPase Na+/K+ transporting subunit beta 1)
- B4GALT4 (beta-1,4-galactosyltransferase 4)
- BCAP31 (B cell receptor associated protein 31)
- BIRC7 (baculoviral IAP repeat containing 7)
- BMP7 (bone morphogenetic protein 7)
- CACUL1 (CDK2 associated cullin domain 1)
- CADM1 (cell adhesion molecule 1)
- CAPG (capping actin protein, gelsolin like)
- CCDC107 (coiled-coil domain containing 107)
- CCDC3 (coiled-coil domain containing 3)
- CHKA (choline kinase alpha)
- CLDN11 (claudin 11)
- CNOT8 (CCR4-NOT transcription complex subunit 8)
- CNOT9 (CCR4-NOT transcription complex subunit 9)
- COMT (catechol-O-methyltransferase)
- CSNK1D (casein kinase 1 delta)
- CSNK1G3 (casein kinase 1 gamma 3)
- CTDNEP1 (CTD nuclear envelope phosphatase 1)
- CTDSPL (CTD small phosphatase like)
- CTIF (cap binding complex dependent translation initiation factor)
- CXCR4 (C-X-C motif chemokine receptor 4)
- CYB5R3 (cytochrome b5 reductase 3)
- D2HGDH (D-2-hydroxyglutarate dehydrogenase)
- DNAJC15 (DnaJ heat shock protein family (Hsp40) member C15)
- DPAGT1 (dolichyl-phosphate N-acetylglucosaminephosphotransferase 1)
- DUSP16 (dual specificity phosphatase 16)
- DYNLT1 (dynein light chain Tctex-type 1)
- ELOVL1 (ELOVL fatty acid elongase 1)
- EMC2 (ER membrane protein complex subunit 2)
- EPS15L1 (epidermal growth factor receptor pathway substrate 15 like 1)
- ERBIN (erbb2 interacting protein)
- ERGIC3 (ERGIC and golgi 3)
- ETFB (electron transfer flavoprotein subunit beta)
- FLYWCH1 (FLYWCH-type zinc finger 1)
- GFPT2 (glutamine--fructose-6-phosphate transaminase 2)
- HDAC7 (histone deacetylase 7)
- HEATR5A (HEAT repeat containing 5A)
- HIC1 (HIC ZBTB transcriptional repressor 1)
- HIF1AN (hypoxia inducible factor 1 subunit alpha inhibitor)
- HTT (huntingtin)
- IDH2 (isocitrate dehydrogenase (NADP(+)) 2)
- IMPDH1 (inosine monophosphate dehydrogenase 1)
- JAG1 (jagged canonical Notch ligand 1)
- KANK1 (KN motif and ankyrin repeat domains 1)
- KAT8 (lysine acetyltransferase 8)
- KLF3 (KLF transcription factor 3)
- LEPROT (leptin receptor overlapping transcript)
- LGALS1 (galectin 1)
- LRCH4 (leucine rich repeats and calponin homology domain containing 4)
- MAPKAP1 (MAPK associated protein 1)
- MAZ (MYC associated zinc finger protein)
- MBLAC2 (metallo-beta-lactamase domain containing 2)
- MDM2 (MDM2 proto-oncogene)
- MFSD11 (major facilitator superfamily domain containing 11)
- MRPL23 (mitochondrial ribosomal protein L23)
- MTHFR (methylenetetrahydrofolate reductase)
- MZT1 (mitotic spindle organizing protein 1)
- NCOA7 (nuclear receptor coactivator 7)
- NECTIN2 (nectin cell adhesion molecule 2)
- NEK1 (NIMA related kinase 1)
- NPHP3 (nephrocystin 3)
- NR2C2AP (nuclear receptor 2C2 associated protein)
- NUMB (NUMB endocytic adaptor protein)
- ORAI1 (ORAI calcium release-activated calcium modulator 1)
- ORAI2 (ORAI calcium release-activated calcium modulator 2)
- OSTC (oligosaccharyltransferase complex non-catalytic subunit)
- PDIA6 (protein disulfide isomerase family A member 6)
- PICALM (phosphatidylinositol binding clathrin assembly protein)
- PIM3 (Pim-3 proto-oncogene, serine/threonine kinase)
- PIP4K2B (phosphatidylinositol-5-phosphate 4-kinase type 2 beta)
- PLEKHH3 (pleckstrin homology, MyTH4 and FERM domain containing H3)
- PLPPR2 (phospholipid phosphatase related 2)
- PPP2R2B (protein phosphatase 2 regulatory subunit Bbeta)
- PPP2R5D (protein phosphatase 2 regulatory subunit B'delta)
- PRRX2 (paired related homeobox 2)
- PTMS (parathymosin)
- QSOX2 (quiescin sulfhydryl oxidase 2)
- RCN3 (reticulocalbin 3)
- ROCK1 (Rho associated coiled-coil containing protein kinase 1)
- RPL29 (ribosomal protein L29)
- RPP40 (ribonuclease P/MRP subunit p40)
- SCYL1 (SCY1 like pseudokinase 1)
- SDHB (succinate dehydrogenase complex iron sulfur subunit B)
- SEMA6D (semaphorin 6D)
- SH2B3 (SH2B adaptor protein 3)
- SLC30A7 (solute carrier family 30 member 7)
- SLC40A1 (solute carrier family 40 member 1)
- SLC4A7 (solute carrier family 4 member 7)
- SMARCD2 (SWI/SNF related BAF chromatin remodeling complex subunit D2)
- SPAG9 (sperm associated antigen 9)
- SPATA2L (spermatogenesis associated 2 like)
- SPON1 (spondin 1)
- SRGAP2 (SLIT-ROBO Rho GTPase activating protein 2)
- STAMBP (STAM binding protein)
- STAT6 (signal transducer and activator of transcription 6)
- STRA6 (signaling receptor and transporter of retinol STRA6)
- STX3 (syntaxin 3)
- SUB1 (SUB1 regulator of transcription)
- SVIL (supervillin)
- SYCP3 (synaptonemal complex protein 3)
- TAGLN2 (transgelin 2)
- TBXA2R (thromboxane A2 receptor)
- TEX30 (testis expressed 30)
- TMEM184B (transmembrane protein 184B)
- TMEM231 (transmembrane protein 231)
- TMEM39B (transmembrane protein 39B)
- TMEM50A (transmembrane protein 50A)
- TNC (tenascin C)
- TOP1MT (DNA topoisomerase I mitochondrial)
- TSPAN2 (tetraspanin 2)
- TSPAN4 (tetraspanin 4)
- TTYH3 (tweety family member 3)
- TVP23B (trans-golgi network vesicle protein 23 homolog B)
- TVP23C (trans-golgi network vesicle protein 23 homolog C)
- TVP23C-CDRT4 (TVP23C-CDRT4 readthrough)
- URB1 (URB1 ribosome biogenesis factor)
- USB1 (U6 snRNA biogenesis phosphodiesterase 1)
- USP46 (ubiquitin specific peptidase 46)
- VCL (vinculin)
- WDR13 (WD repeat domain 13)
- YWHAH (tyrosine 3-monooxygenase/tryptophan 5-monooxygenase activation protein eta)
- ZFP36 (ZFP36 zinc finger CCCH-type)
- ZNF414 (zinc finger protein 414)
- ZNF670 (zinc finger protein 670)

Gene list: PMC8390679-41467 2021 25186 MOESM5 ESM.xlsx-PBX3-Unnamed 1 PBX3
Study: PMC8390679
